Organism: Homo sapiens
Source: DSigDB
Evidence: PubChem bioassay activity

Targets (3):
- OPRD1 (opioid receptor delta 1): EC50 0.01074 uM; EC50 0.04226 uM
- OPRM1 (opioid receptor mu 1): EC50 0.04226 uM
- TDP1 (tyrosyl-DNA phosphodiesterase 1): Potency 18.3564 uM

Compound: SNC80
